Organism: Homo sapiens
Source: GenCC gene-disease validity submissions

Genes (3):
- PLXND1 (plexin D1): supportive (autosomal dominant, Orphanet) PMID:26068067; limited (autosomal dominant, G2P) PMID:26068067; strong (autosomal dominant, PanelApp Australia) PMID:26068067 PMID:35396997
- LMX1A (LIM homeobox transcription factor 1 alpha): limited (autosomal dominant, Ambry Genetics)
- REV3L (REV3 like, DNA directed polymerase zeta catalytic subunit): limited (unknown, Laboratory for Molecular Medicine); supportive (autosomal dominant, Orphanet) PMID:26068067; limited (autosomal dominant, G2P) PMID:26068067; strong (autosomal dominant, PanelApp Australia) PMID:26068067

Disease: Moebius syndrome
Identifier: MONDO:0008006
